# lipoprotein particle receptor binding

Organism: Drosophila melanogaster
Source: Gene Ontology annotations
Aspect: molecular function
Evidence codes: IPI physical interaction

Binding to a lipoprotein particle receptor.

Genes annotated directly (2):
- GLaz (Glial Lazarillo): enables, IPI with LpR1 PMID:33893307
- Apoltp (Apolipoprotein lipid transfer particle): enables, IPI with LpR2 PMID:26121667

Further genes annotated to more specific terms (1):
CG8507

Identifier: GO:0070325
Parent terms: is a signaling receptor binding
Child terms with annotated genes: low-density lipoprotein particle receptor binding (1)
